microRNA set: positive regulation of intracellular estrogen receptor signaling pathway (GO:0033148)
Species: Homo sapiens
Database: miEAA, GO Annotations indirect mature

microRNAs (424):
hsa-let-7a-5p, hsa-let-7b-5p, hsa-let-7c-5p, hsa-let-7d-5p, hsa-let-7e-5p, hsa-let-7f-5p, hsa-let-7g-5p, hsa-let-7i-5p, hsa-miR-1-3p, hsa-miR-103a-3p, hsa-miR-106b-5p, hsa-miR-10a-3p, hsa-miR-1178-3p, hsa-miR-1182, hsa-miR-1184, hsa-miR-122-5p, hsa-miR-1224-3p, hsa-miR-1224-5p, hsa-miR-1227-5p, hsa-miR-1229-3p, hsa-miR-1233-5p, hsa-miR-1236-3p, hsa-miR-124-5p, hsa-miR-1249-5p, hsa-miR-1252-3p,
hsa-miR-1252-5p, hsa-miR-1253, hsa-miR-125b-5p, hsa-miR-1275, hsa-miR-128-3p, hsa-miR-1290, hsa-miR-1294, hsa-miR-1299, hsa-miR-1301-3p, hsa-miR-1304-3p, hsa-miR-1306-5p, hsa-miR-1307-3p, hsa-miR-130b-3p, hsa-miR-130b-5p, hsa-miR-134-5p, hsa-miR-1343-3p, hsa-miR-138-2-3p, hsa-miR-138-5p, hsa-miR-139-5p, hsa-miR-141-3p, hsa-miR-1468-3p, hsa-miR-146a-3p, hsa-miR-1470, hsa-miR-149-3p, hsa-miR-15a-5p,
hsa-miR-15b-5p, hsa-miR-16-5p, hsa-miR-185-3p, hsa-miR-186-5p, hsa-miR-188-3p, hsa-miR-18a-3p, hsa-miR-18b-3p, hsa-miR-1908-5p, hsa-miR-1911-5p, hsa-miR-1913, hsa-miR-1915-3p, hsa-miR-192-5p, hsa-miR-195-5p, hsa-miR-196b-5p, hsa-miR-199a-3p, hsa-miR-19a-3p, hsa-miR-19b-3p, hsa-miR-200a-3p, hsa-miR-202-3p, hsa-miR-204-5p, hsa-miR-206, hsa-miR-211-5p, hsa-miR-2114-5p, hsa-miR-215-5p, hsa-miR-216a-5p,
hsa-miR-216b-3p, hsa-miR-218-2-3p, hsa-miR-218-5p, hsa-miR-221-3p, hsa-miR-222-3p, hsa-miR-224-3p, hsa-miR-23a-3p, hsa-miR-2467-3p, hsa-miR-26b-5p, hsa-miR-27a-3p, hsa-miR-296-3p, hsa-miR-301a-5p, hsa-miR-301b-5p, hsa-miR-302a-5p, hsa-miR-3064-3p, hsa-miR-30a-5p, hsa-miR-30b-5p, hsa-miR-30c-1-3p, hsa-miR-30c-5p, hsa-miR-30d-5p, hsa-miR-30e-5p, hsa-miR-3118, hsa-miR-3121-3p, hsa-miR-3124-3p, hsa-miR-3125,
hsa-miR-3126-5p, hsa-miR-3127-3p, hsa-miR-3133, hsa-miR-3136-5p, hsa-miR-3146, hsa-miR-3147, hsa-miR-3148, hsa-miR-3153, hsa-miR-3155a, hsa-miR-3155b, hsa-miR-3159, hsa-miR-3173-3p, hsa-miR-3175, hsa-miR-3189-5p, hsa-miR-3202, hsa-miR-320a-3p, hsa-miR-324-3p, hsa-miR-324-5p, hsa-miR-335-5p, hsa-miR-342-3p, hsa-miR-346, hsa-miR-34a-5p, hsa-miR-34b-3p, hsa-miR-34c-5p, hsa-miR-361-5p,
hsa-miR-3616-3p, hsa-miR-3646, hsa-miR-3661, hsa-miR-3662, hsa-miR-3663-5p, hsa-miR-3689d, hsa-miR-371b-3p, hsa-miR-375-3p, hsa-miR-377-3p, hsa-miR-383-5p, hsa-miR-3914, hsa-miR-3915, hsa-miR-3916, hsa-miR-3921, hsa-miR-3928-3p, hsa-miR-3934-3p, hsa-miR-3934-5p, hsa-miR-412-3p, hsa-miR-423-5p, hsa-miR-424-3p, hsa-miR-424-5p, hsa-miR-4254, hsa-miR-4260, hsa-miR-4272, hsa-miR-4278,
hsa-miR-4284, hsa-miR-4287, hsa-miR-4297, hsa-miR-4300, hsa-miR-4328, hsa-miR-4422, hsa-miR-4427, hsa-miR-4428, hsa-miR-4433a-5p, hsa-miR-4433b-5p, hsa-miR-4435, hsa-miR-4436a, hsa-miR-4436b-3p, hsa-miR-4439, hsa-miR-4446-5p, hsa-miR-4447, hsa-miR-4458, hsa-miR-4466, hsa-miR-4468, hsa-miR-4469, hsa-miR-4472, hsa-miR-4476, hsa-miR-4490, hsa-miR-449a, hsa-miR-449b-5p,
hsa-miR-449c-3p, hsa-miR-4500, hsa-miR-4510, hsa-miR-4513, hsa-miR-4524a-3p, hsa-miR-4524b-3p, hsa-miR-4525, hsa-miR-4527, hsa-miR-4530, hsa-miR-4533, hsa-miR-455-3p, hsa-miR-4632-5p, hsa-miR-4638-5p, hsa-miR-4639-3p, hsa-miR-4639-5p, hsa-miR-4641, hsa-miR-4653-5p, hsa-miR-4660, hsa-miR-4665-5p, hsa-miR-4667-3p, hsa-miR-4668-5p, hsa-miR-4680-3p, hsa-miR-4685-3p, hsa-miR-4689, hsa-miR-4705,
hsa-miR-4706, hsa-miR-4715-3p, hsa-miR-4716-3p, hsa-miR-4716-5p, hsa-miR-4719, hsa-miR-4723-5p, hsa-miR-4726-3p, hsa-miR-4728-5p, hsa-miR-4729, hsa-miR-4744, hsa-miR-4747-5p, hsa-miR-4749-5p, hsa-miR-4758-3p, hsa-miR-4768-5p, hsa-miR-4772-3p, hsa-miR-4772-5p, hsa-miR-4778-3p, hsa-miR-4779, hsa-miR-4781-3p, hsa-miR-4796-3p, hsa-miR-484, hsa-miR-486-3p, hsa-miR-494-3p, hsa-miR-496, hsa-miR-497-5p,
hsa-miR-5000-3p, hsa-miR-5001-3p, hsa-miR-5003-3p, hsa-miR-5010-5p, hsa-miR-5047, hsa-miR-506-3p, hsa-miR-509-3p, hsa-miR-510-3p, hsa-miR-513b-3p, hsa-miR-5187-3p, hsa-miR-5196-5p, hsa-miR-5197-3p, hsa-miR-520d-5p, hsa-miR-522-3p, hsa-miR-524-5p, hsa-miR-548a-5p, hsa-miR-548ab, hsa-miR-548ad-5p, hsa-miR-548ae-5p, hsa-miR-548ak, hsa-miR-548am-5p, hsa-miR-548ap-5p, hsa-miR-548aq-5p, hsa-miR-548ar-5p, hsa-miR-548as-5p,
hsa-miR-548au-5p, hsa-miR-548av-5p, hsa-miR-548ay-5p, hsa-miR-548b-5p, hsa-miR-548bb-5p, hsa-miR-548c-3p, hsa-miR-548c-5p, hsa-miR-548d-5p, hsa-miR-548e-5p, hsa-miR-548h-5p, hsa-miR-548i, hsa-miR-548j-5p, hsa-miR-548k, hsa-miR-548l, hsa-miR-548o-5p, hsa-miR-548p, hsa-miR-548w, hsa-miR-548y, hsa-miR-552-3p, hsa-miR-5581-5p, hsa-miR-5584-5p, hsa-miR-5585-3p, hsa-miR-5587-5p, hsa-miR-559, hsa-miR-5591-5p,
hsa-miR-5698, hsa-miR-5699-5p, hsa-miR-570-3p, hsa-miR-580-3p, hsa-miR-584-5p, hsa-miR-597-3p, hsa-miR-603, hsa-miR-6090, hsa-miR-6127, hsa-miR-6128, hsa-miR-6129, hsa-miR-613, hsa-miR-6130, hsa-miR-6131, hsa-miR-6133, hsa-miR-6134, hsa-miR-615-3p, hsa-miR-619-3p, hsa-miR-625-5p, hsa-miR-630, hsa-miR-631, hsa-miR-634, hsa-miR-646, hsa-miR-6503-5p, hsa-miR-651-5p,
hsa-miR-6510-5p, hsa-miR-6511a-3p, hsa-miR-6511b-3p, hsa-miR-6512-3p, hsa-miR-6515-3p, hsa-miR-6515-5p, hsa-miR-6516-5p, hsa-miR-663a, hsa-miR-6716-5p, hsa-miR-6720-5p, hsa-miR-6726-5p, hsa-miR-6729-3p, hsa-miR-6730-5p, hsa-miR-6731-5p, hsa-miR-6732-5p, hsa-miR-6733-5p, hsa-miR-6735-5p, hsa-miR-6739-5p, hsa-miR-6741-3p, hsa-miR-6741-5p, hsa-miR-6748-5p, hsa-miR-675-5p, hsa-miR-6753-3p, hsa-miR-6754-3p, hsa-miR-6756-3p,
hsa-miR-6759-5p, hsa-miR-6760-5p, hsa-miR-6764-5p, hsa-miR-6770-5p, hsa-miR-6778-5p, hsa-miR-6780a-3p, hsa-miR-6783-3p, hsa-miR-6784-3p, hsa-miR-6785-5p, hsa-miR-6787-5p, hsa-miR-6793-5p, hsa-miR-6794-3p, hsa-miR-6794-5p, hsa-miR-6797-5p, hsa-miR-6802-3p, hsa-miR-6805-5p, hsa-miR-6809-3p, hsa-miR-6814-5p, hsa-miR-6815-5p, hsa-miR-6817-3p, hsa-miR-6825-5p, hsa-miR-6826-5p, hsa-miR-6827-5p, hsa-miR-6828-5p, hsa-miR-6829-5p,
hsa-miR-6832-3p, hsa-miR-6833-3p, hsa-miR-6834-3p, hsa-miR-6834-5p, hsa-miR-6835-3p, hsa-miR-6837-3p, hsa-miR-6838-5p, hsa-miR-6840-3p, hsa-miR-6844, hsa-miR-6846-5p, hsa-miR-6848-5p, hsa-miR-6849-3p, hsa-miR-6851-5p, hsa-miR-6855-3p, hsa-miR-6857-3p, hsa-miR-6858-5p, hsa-miR-6859-5p, hsa-miR-6862-3p, hsa-miR-6865-5p, hsa-miR-6867-3p, hsa-miR-6869-5p, hsa-miR-6870-5p, hsa-miR-6873-3p, hsa-miR-6873-5p, hsa-miR-6875-3p,
hsa-miR-6875-5p, hsa-miR-6876-5p, hsa-miR-6878-5p, hsa-miR-6879-5p, hsa-miR-6881-3p, hsa-miR-6883-5p, hsa-miR-6890-3p, hsa-miR-6891-5p, hsa-miR-6894-5p, hsa-miR-7-5p, hsa-miR-7107-3p, hsa-miR-7110-3p, hsa-miR-7111-3p, hsa-miR-7111-5p, hsa-miR-7113-3p, hsa-miR-7154-3p, hsa-miR-7156-3p, hsa-miR-744-5p, hsa-miR-7515, hsa-miR-758-5p, hsa-miR-760, hsa-miR-765, hsa-miR-766-3p, hsa-miR-766-5p, hsa-miR-7843-5p,
hsa-miR-7847-3p, hsa-miR-7854-3p, hsa-miR-7855-5p, hsa-miR-8054, hsa-miR-8055, hsa-miR-8066, hsa-miR-8081, hsa-miR-8085, hsa-miR-8086, hsa-miR-8485, hsa-miR-875-3p, hsa-miR-877-3p, hsa-miR-877-5p, hsa-miR-9-3p, hsa-miR-9-5p, hsa-miR-920, hsa-miR-922, hsa-miR-92a-1-5p, hsa-miR-92a-2-5p, hsa-miR-92a-3p, hsa-miR-92b-3p, hsa-miR-93-5p, hsa-miR-9500, hsa-miR-98-5p
